Organism: Sus scrofa
Source: Gene Ontology annotations
Aspect: biological process
Evidence codes: IBA biological aspect of ancestor; IEA electronic annotation; ISS sequence or structural similarity

Genes annotated directly (3):
- FAH (fumarylacetoacetate hydrolase): involved in, IBA; IEA
- HPD (4-hydroxyphenylpyruvate dioxygenase): involved in, IBA; IEA; ISS
- TAT (tyrosine aminotransferase): involved in, IBA; IEA

GO term: L-tyrosine catabolic process
The chemical reactions and pathways resulting in the breakdown of L-tyrosine.
Identifier: GO:0006572
Synonyms: tyrosine breakdown; tyrosine catabolism; tyrosine degradation
Parent terms: is a amino acid catabolic process; is a aromatic amino acid catabolic process; is a proteinogenic amino acid catabolic process
